GO term: hedgehog receptor activity
Species: Mus musculus
Database: Gene Ontology annotations
Description: Combining with a member of the hedgehog protein family and transmitting the signal across the membrane to initiate a change in cell activity.
Identifier: GO:0008158
Synonyms: patched activity
Parent terms: is a transmembrane signaling receptor activity
Aspect: molecular function
Evidence codes: IBA biological aspect of ancestor; IDA direct assay; IEA electronic annotation; IMP mutant phenotype; ISO sequence orthology; TAS traceable author statement

Genes annotated directly (3):
- Ptch1 (patched 1): enables, TAS PMID:11784021; IDA PMID:21537345; IDA PMID:30415841; IEA; 2 more
- Ptch2 (patched 2): enables, IDA PMID:25085974; IEA; IBA
- B9d1 (B9 protein domain 1): enables, IMP PMID:21763481
